Organism: Homo sapiens
Source: Enrichr library lncHUB lncRNA Co-Expression
Set type: genes whose expression correlates most with the named gene across public RNA-seq samples
Resource: https://amp.pharm.mssm.edu/lnchub/

Genes (100):
- AOC2 (amine oxidase copper containing 2)
- OR2J3 (olfactory receptor family 2 subfamily J member 3)
- TOP2B (DNA topoisomerase II beta)
- ADIRF (adipogenesis regulatory factor)
- H3-7 (H3.7 histone (putative))
- H3Y2 (H3.Y histone 2)
- GRHL1 (grainyhead like transcription factor 1)
- GGT6 (gamma-glutamyltransferase 6)
- OR6B2 (olfactory receptor family 6 subfamily B member 2)
- AHR (aryl hydrocarbon receptor)
- GSTM1 (glutathione S-transferase mu 1)
- SLC5A11 (solute carrier family 5 member 11)
- TNRC6A (trinucleotide repeat containing adaptor 6A)
- ACSM6 (acyl-CoA synthetase medium chain family member 6)
- PM20D1 (peptidase M20 domain containing 1)
- TAOK2 (TAO kinase 2)
- ZNF737 (zinc finger protein 737)
- RALBP1 (ralA binding protein 1)
- TXNL1 (thioredoxin like 1)
- ENGASE (endo-beta-N-acetylglucosaminidase)
- PADI3 (peptidyl arginine deiminase 3)
- TNFRSF21 (TNF receptor superfamily member 21)
- ZNF440 (zinc finger protein 440)
- ODF4 (outer dense fiber of sperm tails 4)
- ACER2 (alkaline ceramidase 2)
- SNX31 (sorting nexin 31)
- H2BW2 (H2B.W histone 2)
- RAF1 (Raf-1 proto-oncogene, serine/threonine kinase)
- NECTIN4 (nectin cell adhesion molecule 4)
- BTBD16 (BTB domain containing 16)
- TNFAIP2 (TNF alpha induced protein 2)
- RNF128 (ring finger protein 128)
- CRH (corticotropin releasing hormone)
- BHMT (betaine--homocysteine S-methyltransferase)
- THEM6 (thioesterase superfamily member 6)
- HPGD (15-hydroxyprostaglandin dehydrogenase)
- TMEM97 (transmembrane protein 97)
- TBX6 (T-box transcription factor 6)
- OR10H5 (olfactory receptor family 10 subfamily H member 5)
- CYP4B1 (cytochrome P450 family 4 subfamily B member 1)
- ARPC4-TTLL3 (ARPC4-TTLL3 readthrough)
- BRK1 (BRICK1 subunit of SCAR/WAVE actin nucleating complex)
- SLC9A4 (solute carrier family 9 member A4)
- CYP4F22 (cytochrome P450 family 4 subfamily F member 22)
- BCAT2 (branched chain amino acid transaminase 2)
- H3Y1 (H3.Y histone 1)
- PPARG (peroxisome proliferator activated receptor gamma)
- FTMT (ferritin mitochondrial)
- GSTM4 (glutathione S-transferase mu 4)
- GSTM2 (glutathione S-transferase mu 2)
- GRHL3 (grainyhead like transcription factor 3)
- CAPN1 (calpain 1)
- DNM2 (dynamin 2)
- POGK (pogo transposable element derived with KRAB domain)
- SRY (sex determining region Y)
- FOXQ1 (forkhead box Q1)
- SLC9A2 (solute carrier family 9 member A2)
- KRT7 (keratin 7)
- ASCC2 (activating signal cointegrator 1 complex subunit 2)
- SCAP (SREBF chaperone)
- SLC2A6 (solute carrier family 2 member 6)
- PKD1L1 (polycystin 1 like 1, transient receptor potential channel interacting)
- UPK1A (uroplakin 1A)
- ZSCAN5C (zinc finger and SCAN domain containing 5C)
- ZNF66 (zinc finger protein 66)
- GCNT4 (glucosaminyl (N-acetyl) transferase 4)
- SYT8 (synaptotagmin 8)
- ESRP2 (epithelial splicing regulatory protein 2)
- SNCG (synuclein gamma)
- MTUS2 (microtubule associated scaffold protein 2)
- PLA2G2F (phospholipase A2 group IIF)
- ARHGAP23 (Rho GTPase activating protein 23)
- PTPRR (protein tyrosine phosphatase receptor type R)
- VGLL1 (vestigial like family member 1)
- SCNN1B (sodium channel epithelial 1 subunit beta)
- UPK2 (uroplakin 2)
- OR6B3 (olfactory receptor family 6 subfamily B member 3)
- GDPD3 (glycerophosphodiester phosphodiesterase domain containing 3)
- INO80E (INO80 complex subunit E)
- PPP4C (protein phosphatase 4 catalytic subunit)
- FAM78B (family with sequence similarity 78 member B)
- TMC7 (transmembrane channel like 7)
- RALGAPA2 (Ral GTPase activating protein catalytic subunit alpha 2)
- SSH3 (slingshot protein phosphatase 3)
- ZNF626 (zinc finger protein 626)
- NCCRP1 (NCCRP1, F-box associated domain containing)
- NADSYN1 (NAD synthetase 1)
- KRTAP5-9 (keratin associated protein 5-9)
- PHLDB3 (pleckstrin homology like domain family B member 3)
- ACOX1 (acyl-CoA oxidase 1)
- EVPL (envoplakin)
- ATF7IP2 (activating transcription factor 7 interacting protein 2)
- MGAT1 (alpha-1,3-mannosyl-glycoprotein 2-beta-N-acetylglucosaminyltransferase)
- APOL4 (apolipoprotein L4)
- TSEN2 (tRNA splicing endonuclease subunit 2)
- SPTSSB (serine palmitoyltransferase small subunit B)
- VSIG2 (V-set and immunoglobulin domain containing 2)
- PSCA (prostate stem cell antigen)
- RADX (RPA1 related single stranded DNA binding protein, X-linked)
- VHL (von Hippel-Lindau tumor suppressor)

Gene set: LINC00967
